PMC9538974-JCB 202111137 TableS3.xlsx-AD16 EX527 Up Genes GO BP-Unnamed 77
Homo sapiens, Enrichr library Rummagene signatures

Study: PMC9538974
Set type: gene sets mined from supplementary tables of open-access papers
Resource: https://rummagene.com/

Labelled up (19):
ATP8B1, GLI3, GDNF, FMNL3, PKM, LPAR1, KIDINS220, MAP2K2, SLC25A23, CNTNAP1, LAMA1, CADM1, KDR, GPNMB, TCIRG1, TRIM25, ADCY9, BCR, PTPRM
